autosomal dominant distal hereditary motor neuronopathy 9
Saccharomyces cerevisiae S288C, Alliance of Genome Resources disease annotations

An autosomal domiant distal hereditary motor neuronopathy that is characterized by juvenile onset of slowly progressive distal muscle weakness and atrophy affecting both the lower and upper limbs that has material basis in heterozygous mutation in the WARS gene on 14q32.2.

Identifier: DOID:0111212
Synonyms: DHMN9; distal hereditary motor neuronopathy type 9; distal hereditary motor neuronopathy type IX; distal hereditary motor neuropathy type IX; HMN9; HMND9
Parent terms: is a autosomal dominant distal hereditary motor neuronopathy
Evidence codes: IEA electronic annotation

Associated genes (1):
- WRS1 (tryptophan--tRNA ligase WRS1): implicated via orthology, IEA based on WARS1 (Hsa)
